# synaptic vesicle fusion to presynaptic active zone membrane

Organism: Drosophila melanogaster
Source: Gene Ontology annotations
Aspect: biological process
Evidence codes: IBA biological aspect of ancestor; IDA direct assay; IMP mutant phenotype

Fusion of the membrane of a synaptic vesicle with the presynaptic active zone membrane, thereby releasing its cargo neurotransmitters into the synaptic cleft.

Genes annotated directly (7):
- alphaSnap (alpha Soluble NSF attachment protein): involved in, IDA PMID:21316453
- Snap24 (Synaptosomal-associated protein 24kDa): involved in, IBA
- Snap25 (Synaptosomal-associated protein 25kDa): involved in, IDA PMID:21316453; IBA
- comt (comatose): involved in, IMP PMID:21316453
- Syx1A (Syntaxin 1A): involved in, IMP PMID:17341138; IDA PMID:21316453
- CDase (Ceramidase): involved in, IMP PMID:15356190
- Snap29 (Synaptosomal-associated protein 29kDa): involved in, IBA

Identifier: GO:0031629
Synonyms: synaptic vesicle fusion to pre-synaptic membrane; synaptic vesicle fusion to presynaptic membrane
Parent terms: is a synaptic vesicle membrane organization; is a vesicle fusion to plasma membrane; part of synaptic vesicle exocytosis
